Organism: Canis lupus familiaris
Source: Gene Ontology annotations
Aspect: biological process
Evidence codes: IEA electronic annotation

Genes annotated directly (2):
- DAXX (death domain associated protein): involved in, IEA
- MAP3K5 (mitogen-activated protein kinase kinase kinase 5): involved in, IEA

GO term: neuron intrinsic apoptotic signaling pathway in response to oxidative stress
The series of molecular signals in which an intracellular signal is conveyed to trigger the apoptotic death of a neuron. The pathway is induced in response to oxidative stress, a state often resulting from exposure to high levels of reactive oxygen species, and ends when the execution phase of apoptosis is triggered.
Identifier: GO:0036480
Parent terms: is a intrinsic apoptotic signaling pathway in response to oxidative stress; part of neuron apoptotic process
